microRNA set: GO0005884 actin filament
Species: Homo sapiens
Database: miEAA, miRWalk GO mature

microRNAs (55):
- hsa-miR-196a-5p
- hsa-miR-124-3p
- hsa-miR-19b-3p
- hsa-miR-423-5p
- hsa-miR-320b
- hsa-miR-92a-3p
- hsa-miR-324-3p
- hsa-miR-550a-3p
- hsa-miR-559
- hsa-miR-126-3p
- hsa-miR-149-5p
- hsa-miR-122-5p
- hsa-miR-615-3p
- hsa-miR-125b-5p
- hsa-miR-192-5p
- hsa-let-7b-5p
- hsa-miR-99a-5p
- hsa-miR-375-3p
- hsa-let-7d-5p
- hsa-miR-204-5p
- hsa-miR-25-3p
- hsa-miR-32-5p
- hsa-miR-335-5p
- hsa-miR-328-3p
- hsa-miR-661
- hsa-miR-183-5p
- hsa-miR-1229-3p
- hsa-miR-215-5p
- hsa-miR-877-3p
- hsa-miR-130b-5p
- hsa-miR-93-3p
- hsa-miR-1-3p
- hsa-miR-7-5p
- hsa-miR-221-3p
- hsa-miR-222-3p
- hsa-miR-320a-3p
- hsa-miR-186-5p
- hsa-miR-484
- hsa-miR-18a-5p
- hsa-miR-193b-3p
- hsa-miR-128-3p
- hsa-miR-155-5p
- hsa-miR-16-5p
- hsa-miR-340-5p
- hsa-miR-520a-3p
- hsa-miR-26b-5p
- hsa-miR-21-5p
- hsa-miR-15a-5p
- hsa-miR-106b-5p
- hsa-miR-34a-5p
- hsa-miR-30c-5p
- hsa-miR-20a-5p
- hsa-miR-24-3p
- hsa-miR-1180-3p
- hsa-miR-877-5p
